# Hypokalemic alkalosis

Organism: Homo sapiens
Source: Human Phenotype Ontology gene annotations

Genes with this phenotype in their diseases (3):
- CYP17A1 (cytochrome P450 family 17 subfamily A member 1): congenital adrenal hyperplasia due to 17-alpha-hydroxylase deficiency (OMIM:202110)
- SCNN1B (sodium channel epithelial 1 subunit beta): Liddle syndrome 1 (OMIM:177200, 3/3)
- SLC12A3 (solute carrier family 12 member 3): Gitelman syndrome (OMIM:263800)

Further genes annotated to more specific terms (11):
ATP6V1B1, BSND, CLCNKA, CLCNKB, HLA-B, HSD11B2, IKZF1, KCNJ1, KCNJ10, RRAGD, SLC12A1

Identifier: HP:0001949
Parent terms: is a Alkalosis
Child terms with annotated genes: Hypokalemic metabolic alkalosis (11)
